# CDX2

Organism: Homo sapiens
Source: Enrichr library Transcription Factor PPIs
Set type: proteins that physically interact with the named protein or belong to its complex

Genes (17):
- ALX4 (ALX homeobox 4)
- CDK2 (cyclin dependent kinase 2)
- CREBBP (CREB binding lysine acetyltransferase)
- DLX5 (distal-less homeobox 5)
- EP300 (EP300 lysine acetyltransferase)
- GSK3B (glycogen synthase kinase 3 beta)
- HLTF (helicase like transcription factor)
- HNF1A (HNF1 homeobox A)
- KDM5B (lysine demethylase 5B)
- MAPK1 (mitogen-activated protein kinase 1)
- MAPK14 (mitogen-activated protein kinase 14)
- PAX6 (paired box 6)
- SMARCA2 (SWI/SNF related BAF chromatin remodeling complex subunit ATPase 2)
- SMARCA4 (SWI/SNF related BAF chromatin remodeling complex subunit ATPase 4)
- SMARCB1 (SWI/SNF related BAF chromatin remodeling complex subunit B1)
- SMARCD1 (SWI/SNF related BAF chromatin remodeling complex subunit D1)
- UBB (ubiquitin B)
